GO term: N-acylphosphatidylethanolamine-specific phospholipase D activity
Species: Mus musculus
Database: Gene Ontology annotations
Description: Catalysis of the reaction: an N-acyl-1,2-diacyl-sn-glycero-3-phosphoethanolamine (NAPE) + H2O = an N-acylethanolamine (NAE) + a 1,2-diacyl-sn-glycero-3-phosphate + H+.
Identifier: GO:0070290
Synonyms: N-acyl-phosphatidylethanolamine-specific phospholipase D activity; NAPE-specific phospholipase D activity
Parent terms: is a D-type glycerophospholipase activity
Aspect: molecular function
Evidence codes: IBA biological aspect of ancestor; IDA direct assay; IEA electronic annotation; IMP mutant phenotype; ISO sequence orthology

Genes annotated directly (1):
- Napepld (N-acyl phosphatidylethanolamine phospholipase D): enables, IDA PMID:14634025; IDA PMID:15760304; IMP PMID:16605240; IMP PMID:16818490; 3 more
